Gene set: abnormal cns synapse formation
Species: Mus musculus (genes given as human orthologs)
Database: Harmonizome dataset MPO Gene-Phenotype Associations
Description: any anomaly in the process of generating the initial connections between an axon and effector tissue or neuron (Mammalian Phenotype Ontology, MP_0004996)
Link: http://www.informatics.jax.org/searches/Phat.cgi?id=MP:0004996
Set type: phenotype
Association: gene-phenotype associations from phenotyping studies of knockout mice
Measurement: association by various assays depending on phenotype

Genes (21):
CACNG2 CHRM1 STAU1 PURA LRRTM4 KALRN MECP2 ACTL6B KLK8 ARHGEF5 CHRNA7 SYN2 SHANK1 AGRN GRID2 SYN1 NLGN3 NRN1 BCL2L2 CAV1 CC2D1A
